# macrophage derived foam cell differentiation

Organism: Canis lupus familiaris
Source: Gene Ontology annotations
Aspect: biological process
Evidence codes: IEA electronic annotation

The process in which a monocyte acquires the specialized features of a foam cell. A foam cell is a type of cell containing lipids in small vacuoles and typically seen in atherosclerotic lesions, as well as other conditions.

Genes annotated directly (1):
- WNT5A (Wnt family member 5A): involved in, IEA

Identifier: GO:0010742
Parent terms: is a foam cell differentiation
